Organism: Gallus gallus
Source: Gene Ontology annotations
Aspect: biological process
Evidence codes: IDA direct assay

Genes annotated directly (1):
- WNT2B (Wnt family member 2B): involved in, IDA PMID:15901663

Further genes annotated to more specific terms (5):
HES1, NOG, NOTCH1, NR1D1, DAAM2

GO term: negative regulation of glial cell differentiation
Any process that stops, prevents, or reduces the frequency, rate or extent of glia cell differentiation.
Identifier: GO:0045686
Synonyms: down regulation of glial cell differentiation; down-regulation of glial cell differentiation; downregulation of glial cell differentiation; negative regulation of glia cell differentiation; negative regulation of neuroglia differentiation
Parent terms: is a negative regulation of gliogenesis; is a regulation of glial cell differentiation
Regulates: negatively regulates glial cell differentiation
Child terms with annotated genes: negative regulation of astrocyte differentiation (2); negative regulation of oligodendrocyte differentiation (3)
